# actin nucleation

Organism: Homo sapiens
Source: miEAA, miRPathDB GO Biological process mature

microRNAs (2):
hsa-miR-127-3p, hsa-miR-487a-3p
